Adenitis
Homo sapiens, Harmonizome dataset DisGeNET Gene-Phenotype Associations

Link: https://www.disgenet.org/browser/0/1/0/C0001416
Set type: phenotype
Association: gene-phenotype associations curated from genetic association studies
Measurement: genetic association by data aggregation from genome-wide association and other genetic association studies

Genes (9):
ABCB1 IL12RB1 CXCL10 ALPK1 CXCL9 MYD88 TNFRSF1A CCL19 MEFV
